Organism: Homo sapiens
Source: miEAA, miRPathDB GO Biological process mature

microRNAs (21):
- hsa-miR-206
- hsa-miR-155-5p
- hsa-miR-125a-5p
- hsa-miR-139-5p
- hsa-miR-422a
- hsa-miR-133b
- hsa-miR-34c-5p
- hsa-miR-223-3p
- hsa-miR-582-5p
- hsa-miR-153-3p
- hsa-miR-34a-5p
- hsa-miR-138-5p
- hsa-miR-200a-3p
- hsa-miR-196b-5p
- hsa-miR-451a
- hsa-miR-106a-5p
- hsa-miR-495-3p
- hsa-miR-17-5p
- hsa-miR-892b
- hsa-miR-199a-3p
- hsa-miR-126-3p

microRNA set: negative regulation of autophagy
